Organism: Drosophila melanogaster
Source: Alliance of Genome Resources disease annotations
Evidence codes: IEA electronic annotation

Associated genes (1):
- TfAP-2 (Transcription factor AP-2): implicated via orthology, IEA based on TFAP2A (Hsa)

Disease: branchiooculofacial syndrome
A syndrome that is characterized by low birth weight and growth retardation, bilateral branchial clefts.
Identifier: DOID:0050691
Synonyms: BOFS; BOF syndrome; branchial clefts with characteristic facies, growth retardation, imperforate nasolacrimal duct, and premature aging; branchio oculo facial syndrome; hemangiomatous branchial clefts lip pseudocleft syndrome; lip pseudocleft hemangiomatous branchial cyst syndrome
Parent terms: is a autosomal dominant disease; is a syndrome; is a Multiple Abnormalities
